GO term: carbohydrate biosynthetic process
Species: Saccharomyces cerevisiae S288C
Database: Gene Ontology annotations
Description: The chemical reactions and pathways resulting in the formation of carbohydrates, any of a group of organic compounds based of the general formula Cx(H2O)y.
Identifier: GO:0016051
Synonyms: anabolic carbohydrate metabolic process; anabolic carbohydrate metabolism; carbohydrate anabolism; carbohydrate biosynthesis; carbohydrate formation; carbohydrate synthesis
Parent terms: is a carbohydrate metabolic process; is a biosynthetic process
Child terms with annotated genes: polysaccharide biosynthetic process (39); oligosaccharide biosynthetic process (7); alditol biosynthetic process (4); monosaccharide biosynthetic process (20)
Aspect: biological process
Evidence codes: RCA reviewed computational analysis

Genes annotated directly: involved in, RCA (5):
ALG5, PGM1, PGM2, UGP1, YHL012W

Further genes annotated to more specific terms (63):
MDH2, TDH3, GPM1, GAS5, CDA1, ROT2, SOR2, YIG1, GAS4, TRS65, MAE1, TPI1, FKS1, TPS3, CDA2, GAS1, TDH1, GPD1, FBA1, GSY2, KRE5, GAS3, KNH1, PBR1, KRE9,
GTB1, RHO1, TSL1, TPS1, SKN1, SMI1, CWH41, PCK1, MNN5, PYC1, GDB1, KRE6, PYC2, GLC8, PGI1, ENO1, HKR1, ENO2, FBP1, TDH2, TPS2, GPP2, GLG2, KEG1, PGK1,
GSY1, XYL2, GPP1, GSC2, KAR2, SDL1, GAS2, GLG1, GLC3, BIG1, SOR1, MNN2, FKS3
